Organism: Homo sapiens
Source: Harmonizome dataset GeneRIF Biological Term Annotations
Set type: biological term
Association: gene-biological term associations from literature-supported statements describing functions of genes
Measurement: association by literature curation

Genes (36):
- ACE (angiotensin I converting enzyme)
- ADIPOQ (adiponectin, C1Q and collagen domain containing)
- ALCAM (activated leukocyte cell adhesion molecule)
- APC (APC regulator of Wnt signaling pathway)
- APOH (apolipoprotein H)
- BCL2 (BCL2 apoptosis regulator)
- BRAF (B-Raf proto-oncogene, serine/threonine kinase)
- CD44 (CD44 molecule (IN blood group))
- CD5 (CD5 molecule)
- CEACAM5 (CEA cell adhesion molecule 5)
- DMTF1 (cyclin D binding myb like transcription factor 1)
- EPHB4 (EPH receptor B4)
- ERBB2 (erb-b2 receptor tyrosine kinase 2)
- ERG (ETS transcription factor ERG)
- ESR1 (estrogen receptor 1)
- G6PD (glucose-6-phosphate dehydrogenase)
- GNA11 (G protein subunit alpha 11)
- GNAQ (G protein subunit alpha q)
- H2AX (H2A.X variant histone)
- HNF1A (HNF1 homeobox A)
- HRAS (HRas proto-oncogene, GTPase)
- IGH (immunoglobulin heavy locus)
- ITLN1 (intelectin 1)
- JAZF1 (JAZF zinc finger 1)
- KRT19 (keratin 19)
- MDM2 (MDM2 proto-oncogene)
- MKI67 (marker of proliferation Ki-67)
- NEWENTRY
- PGR (progesterone receptor)
- PHF1 (PHD finger protein 1)
- PML (PML nuclear body scaffold)
- RUNX1 (RUNX family transcription factor 1)
- SETBP1 (SET binding protein 1)
- TARDBP (TAR DNA binding protein)
- TP53 (tumor protein p53)
- ZNF804A (zinc finger protein 804A)

Set: category
